Organism: Homo sapiens
Source: GenCC gene-disease validity submissions

Genes (1):
- ATP6V1B2 (ATPase H+ transporting V1 subunit B2): strong (autosomal dominant, Labcorp Genetics (formerly Invitae)) PMID:24913193 PMID:28396750; supportive (autosomal dominant, Orphanet) PMID:24913193

Disease: autosomal dominant deafness - onychodystrophy syndrome
Identifier: MONDO:0007420
